Organism: Homo sapiens
Source: Enrichr library BioPlex 2017
Set type: proteins that physically interact with the named protein or belong to its complex
Resource: http://bioplex.hms.harvard.edu/

Genes (14):
ADPGK, AOC3, CHRNA3, CLU, CSGALNACT2, GJC1, IPPK, KCNA10, MGAT4C, SCN3B, SLC22A9, SLC39A5, SLC39A8, SPPL2B

Gene list: EXTL2
